Organism: Homo sapiens
Source: Enrichr library Rare Diseases GeneRIF ARCHS4 Predictions
Set type: genes associated with a disease
Resource: https://www.ncbi.nlm.nih.gov/gene/about-generif

Genes (200):
ADORA2A, FCGR2C, CD4, PIK3AP1, TAP1, SQOR, OAS2, PPP1R18, LILRA6, TNIP1, PRKCD, IRF1, NOD2, WIPF1, ITGAX, CD68, HLA-A, TBXAS1, FCGR3A, ELF4, LGALS9, HLA-DRB1, LILRB4, HCK, ZC3H12A,
NFKBIE, NFKB2, CTSS, APOL3, GPR132, C5AR1, NFKB1, APOL6, LILRB3, STXBP2, TNFRSF14, CTSZ, PLCB2, GPSM3, WAS, THEMIS2, DOK3, NFAM1, ARHGAP30, LILRB2, ARHGAP45, NINJ1, RELB, RAC2, OSCAR,
TEP1, SPI1, NCF1, LSP1, CD48, STX11, MPEG1, CCR5, ICAM1, MYO1F, ADA2, CSK, MOB3A, NCF1B, GMIP, PARVG, TRIM25, RASSF5, TCIRG1, EMILIN2, UNC93B1, MYO1G, CCR1, PTPN6, GRN,
SH3BP1, CORO1A, ARHGAP25, EHD1, PLEKHO2, SLC15A3, LILRB1, ISG20, AOAH, ADGRE2, SIGLEC9, LYN, TNFRSF1B, STAT6, PPM1M, MX1, LITAF, HLA-B, CCDC88B, NCF1C, CASP1, DTX3L, ARAP1, AKNA, ARHGAP27,
RPS6KA1, LCP2, TNFAIP2, ARHGAP4, MYO9B, PARP14, ALOX5, CD14, IRF9, C3AR1, NCF4, PSD4, CD86, FERMT3, PTAFR, DHX58, SMAP2, TNFAIP8, BCL3, CDC42SE1, SBNO2, RIN3, ADCY7, EVI2B, MX2,
APBB1IP, ADAM8, LRRC25, SIGLEC1, FCER1G, FMNL1, PLEKHO1, VASP, HK3, EFHD2, SAMHD1, TYMP, HELZ2, LAPTM5, CYBA, MGAT1, PIK3R5, RHOG, MAN2B1, ADGRE5, PILRA, CSF2RB, NLRC5, PARP10, FGR,
OGFR, CYBB, TRAF1, VAV1, CD53, TYROBP, OAS1, RUNX3, ARRB2, CASP4, HLA-DMB, SLC43A2, FCGR2B, NPL, FGD2, LAP3, LCP1, SP110, NCKAP1L, IRF7, AP5B1, NCF2, SECTM1, PSTPIP1, HLA-E,
HCLS1, DOCK8, TFEB, IFI35, TLR8, TLR2, RNF19B, IL10RA, CYTH1, EPSTI1, PIK3CD, MYD88, AMPD3, HLA-DPB1, CSF1R, GBP2, SLAMF7, PARP12, CYTH4, TRIM22, DOCK2, APOBR, IL17RA, IFI30, IRF5

Set: MHC class 1 deficiency
